# SUMO binding

Organism: Danio rerio
Source: Gene Ontology annotations
Aspect: molecular function
Evidence codes: IBA biological aspect of ancestor; IDA direct assay; IEA electronic annotation

Binding to the small ubiquitin-like protein SUMO.

Genes annotated directly (2):
- tdg.2 (thymine DNA glycosylase, tandem duplicate 2): enables, IEA
- uspl1 (ubiquitin specific peptidase like 1): enables, IDA PMID:22878415; IEA; IBA

Further genes annotated to more specific terms (2):
simc1, rnf111

Identifier: GO:0032183
Parent terms: is a ubiquitin-like protein binding
Child terms with annotated genes: SUMO polymer binding (2)
